Organism: Rattus norvegicus
Source: miEAA, miRWalk GO mature

microRNAs (4):
- rno-let-7d-5p
- rno-miR-126a-3p
- rno-miR-126a-5p
- rno-miR-145-5p

microRNA set: GO0019825 oxygen binding
